microRNA set: FAD-dependent H3K4me/H3K4me3 demethylase activity (GO:0140682)
Species: Mus musculus
Database: miEAA, GO Annotations indirect mature

microRNAs (1):
mmu-miR-425-5p
